abnormal cd8-positive, alpha-beta t cell number
Mus musculus (genes given as human orthologs), Harmonizome dataset MPO Gene-Phenotype Associations

anomaly in the number of the regulatory subset of T lymphocytes that are involved in MHC class I restricted interactions (Mammalian Phenotype Ontology, MP_0008077)

Link: http://www.informatics.jax.org/searches/Phat.cgi?id=MP:0008077
Set type: phenotype
Association: gene-phenotype associations from phenotyping studies of knockout mice
Measurement: association by various assays depending on phenotype

Genes (201):
ABCG1, ACP2, ADRM1, AKAP9, ARHGEF6, ARL4D, ATM, B2M, BACH2, BBC3, BCL11A, BCL11B, BCL2, BCL2L11, BCLAF1, BHLHE40, BLNK, BMF, BTK, CADM1, CARD11, CCR1, CCR2, CCR4, CCR6,
CD19, CD247, CD274, CD3D, CD3E, CD3G, CD4, CD70, CD74, CD8A, CD8B, CDK6, CDKN2A, CHD7, CIITA, CLEC10A, CLEC4G, CORO1A, CPAP, CRTAM, CTSV, CXCL10, CYLD, DCK, DCLRE1C,
DGKZ, DIAPH1, DLL1, DOCK2, DOCK8, E2F1, ELK4, EPM2A, ESR1, ETS1, FAS, FBXO7, FOXP2, FOXP3, GCLC, GIMAP1-GIMAP5, GPER1, GPR15, GRAP2, HAVCR1, HAX1, HCST, HELLS, HIVEP2, HLA-A,
HLA-DQA1, HLA-DQB1, HMGN5, HP1BP3, ID2, IFNG, IFNGR1, IGHM, IL15, IL15RA, IL2, IL2RB, IL2RG, IL6ST, IL7R, IRF1, ITGAD, ITGAL, ITGAM, ITK, ITPKB, JAK3, KAZN, KDELR1, KMT5B,
LAG3, LAIR1, LAT, LBR, LCK, LCP2, LIG4, LRFN2, MAVS, MCL1, MMP19, MPZL2, MSI2, MTOR, NCAPH2, NCKAP1L, NCOA3, NCR1, NDST3, NEDD4, NFKB2, NFKBIA, NLRC5, NPY1R, NR1D2,
NR3C1, P2RX5, PAX1, PBX1, PDCD1, PDCD1LG2, PEDS1, PIK3C2A, PIK3CG, PITX3, PLA2G10, PNP, PPM1D, PPP5C, PRKCH, PRKCQ, PRKDC, PRMT3, PRSS50, PSMB10, PSMB11, PSMB9, PTPN22, PTPRC, RAG1,
RAG2, RASA3, RASGRP1, RASSF2, RBBP7, RGS3, RHOH, RNF8, RORC, RPL22, RRAS, RUVBL2, S1PR1, SACK1G, SETD1A, SGMS1, SGPL1, SH2D1A, SIGLEC1, SIRT1, SIT1, SPI1, SPNS2, SPTA1, ST8SIA1,
STAT5B, STK4, SYK, TAP1, TAP2, TAPBP, TCF12, TCF7, TESPA1, THEMIS, TICAM1, TMEM127, TNF, TNFAIP3, TNFRSF21, TOM1L2, TPP2, TRIB2, TXNIP, UNC13D, VAV1, ZAP70, ZBTB1, ZBTB7B, ZEB1,
ZNF335
